# vertigo

Organism: Homo sapiens
Source: Harmonizome dataset HPO Gene-Disease Associations
Set type: phenotype
Association: gene-phenotype associations by mapping disease genes to disease phenotypes
Measurement: association by data aggregation

An abnormal sensation of spinning while the body is actually stationary. (Human Phenotype Ontology, HP_0002321)

Genes (43):
- ADA2 (adenosine deaminase 2)
- ATP1A2 (ATPase Na+/K+ transporting subunit alpha 2)
- C4A (complement C4A (Chido/Rodgers blood group))
- CACNA1A (calcium voltage-gated channel subunit alpha1 A)
- CALM1 (calmodulin 1)
- CASQ2 (calsequestrin 2)
- COCH (cochlin)
- COL3A1 (collagen type III alpha 1 chain)
- EPOR (erythropoietin receptor)
- FOXI1 (forkhead box I1)
- GATA2 (GATA binding protein 2)
- GCDH (glutaryl-CoA dehydrogenase)
- GLA (galactosidase alpha)
- HLA-B (major histocompatibility complex, class I, B)
- IL10 (interleukin 10)
- IL12RB2 (interleukin 12 receptor subunit beta 2)
- IL23R (interleukin 23 receptor)
- JAK2 (Janus kinase 2)
- JUP (junction plakoglobin)
- KCNA1 (potassium voltage-gated channel subfamily A member 1)
- KCNJ10 (potassium inwardly rectifying channel subfamily J member 10)
- MEFV (MEFV innate immunity regulator, pyrin)
- MPL (MPL proto-oncogene, thrombopoietin receptor)
- MVK (mevalonate kinase)
- MYD88 (MYD88 innate immune signal transduction adaptor)
- MYO7A (myosin VIIA)
- NAGA (alpha-N-acetylgalactosaminidase)
- NF2 (NF2, moesin-ezrin-radixin like (MERLIN) tumor suppressor)
- NOD2 (nucleotide binding oligomerization domain containing 2)
- PDGFB (platelet derived growth factor subunit B)
- PTPN22 (protein tyrosine phosphatase non-receptor type 22)
- RYR2 (ryanodine receptor 2)
- SH2B3 (SH2B adaptor protein 3)
- SLC26A4 (solute carrier family 26 member 4)
- STAT4 (signal transducer and activator of transcription 4)
- TET2 (tet methylcytosine dioxygenase 2)
- THPO (thrombopoietin)
- TLR4 (toll like receptor 4)
- TNFRSF1A (TNF receptor superfamily member 1A)
- TNXB (tenascin XB)
- TPK1 (thiamin pyrophosphokinase 1)
- TRDN (triadin)
- VHL (von Hippel-Lindau tumor suppressor)

Link: http://compbio.charite.de/hpoweb/showterm?id=HP:0002321
